negative regulation of protein oligomerization
Saccharomyces cerevisiae S288C, Gene Ontology annotations

Any process that stops, prevents, or reduces the frequency, rate or extent of protein oligomerization.

Identifier: GO:0032460
Synonyms: down regulation of protein oligomerization; down-regulation of protein oligomerization; downregulation of protein oligomerization
Parent terms: is a negative regulation of protein-containing complex assembly; is a regulation of protein oligomerization
Regulates: negatively regulates protein complex oligomerization
Aspect: biological process
Evidence codes: IMP mutant phenotype

Genes annotated directly (1):
- MIC26 (Mic26p): acts upstream of or within, IMP PMID:29733859
